protein O-linked glycosylation via galactose
Arabidopsis thaliana, Gene Ontology annotations

A glycoprotein biosynthetic process starting with the covalent linkage of galactose via a beta-glycosidic bond to the oxygen atom of the hydroxyl group of a hydroxyproline, a hydroxylysine, a serine or a threonine in a protein, which can be further elongated with the sequential addition of sugar units resulting in the formation of a protein O-linked glycan. Hydroxylysine modification occurs in the endoplasmic reticulum and is predominantly found in collagen. Hydroxyproline modification occurs in the Golgi and is found only in plant proteins.

Identifier: GO:0180062
Parent terms: is a protein O-linked glycosylation
Aspect: biological process
Evidence codes: IDA direct assay; IEA electronic annotation

Genes annotated directly (8):
- AT1G27120 (Galactosyltransferase family protein): involved in, IDA PMID:26690932; IEA
- AT1G74800 (Galactosyltransferase family protein): involved in, IDA PMID:26690932; IEA
- AT2G25300 (Galactosyltransferase family protein): involved in, IDA PMID:25600942; IEA
- AT3G06440 (Galactosyltransferase family protein): involved in, IDA PMID:26690932
- AT4G21060 (Galactosyltransferase family protein): involved in, IDA PMID:26690932; IEA
- AT4G32120 (Galactosyltransferase family protein): involved in, IDA PMID:25600942; IEA
- AT5G53340 (Galactosyltransferase family protein): involved in, IDA PMID:25600942
- AT5G62620 (Galactosyltransferase family protein): involved in, IDA PMID:26690932; IEA
